# GO0046882 negative regulation of follicle stimulating hormone secretion

Organism: Homo sapiens
Source: miEAA, miRWalk GO mature

microRNAs (5):
hsa-miR-148b-3p, hsa-miR-10b-5p, hsa-miR-31-3p, hsa-miR-26b-5p, hsa-miR-335-5p
